Organism: Homo sapiens
Source: miEAA, miRWalk Organs mature

microRNAs (63):
- hsa-let-7a-5p
- hsa-let-7b-3p
- hsa-let-7b-5p
- hsa-let-7c-5p
- hsa-let-7d-5p
- hsa-let-7e-3p
- hsa-let-7e-5p
- hsa-let-7f-5p
- hsa-let-7g-5p
- hsa-let-7i-5p
- hsa-miR-1-3p
- hsa-miR-106a-5p
- hsa-miR-107
- hsa-miR-125a-5p
- hsa-miR-125b-5p
- hsa-miR-126-3p
- hsa-miR-128-2-5p
- hsa-miR-133b
- hsa-miR-134-5p
- hsa-miR-137-3p
- hsa-miR-143-3p
- hsa-miR-145-5p
- hsa-miR-146b-5p
- hsa-miR-155-5p
- hsa-miR-15a-5p
- hsa-miR-16-5p
- hsa-miR-183-5p
- hsa-miR-185-5p
- hsa-miR-188-5p
- hsa-miR-196a-5p
- hsa-miR-197-3p
- hsa-miR-19a-3p
- hsa-miR-200b-3p
- hsa-miR-200c-3p
- hsa-miR-204-5p
- hsa-miR-20a-5p
- hsa-miR-21-5p
- hsa-miR-22-3p
- hsa-miR-221-3p
- hsa-miR-222-3p
- hsa-miR-223-3p
- hsa-miR-26a-5p
- hsa-miR-29a-3p
- hsa-miR-29b-3p
- hsa-miR-29c-3p
- hsa-miR-30c-5p
- hsa-miR-30e-5p
- hsa-miR-31-3p
- hsa-miR-31-5p
- hsa-miR-335-5p
- hsa-miR-34a-5p
- hsa-miR-409-3p
- hsa-miR-429
- hsa-miR-449c-5p
- hsa-miR-451a
- hsa-miR-483-3p
- hsa-miR-499a-5p
- hsa-miR-499b-5p
- hsa-miR-574-5p
- hsa-miR-622
- hsa-miR-7-5p
- hsa-miR-93-5p
- hsa-miR-98-5p

microRNA set: Lung
